Gene list: MP_POLYDIPSIA
Species: Mus musculus
Database: MSigDB 2026.2.Mm, Mammalian Phenotype Ontology
Description: abnormally large intake of fluids by mouth, usually due to excessive thirst that is relatively prolonged
Exact source: MP:0001426

Members (36):
- Afmid (arylformamidase)
- Agpat2 (1-acylglycerol-3-phosphate O-acyltransferase 2)
- Agt (angiotensinogen)
- Akr1b1 (aldo-keto reductase family 1 member B)
- Aqp2 (aquaporin 2)
- Aqp3 (aquaporin 3)
- Atp6v0a4 (ATPase, H+ transporting, lysosomal V0 subunit A4)
- Avpr2 (arginine vasopressin receptor 2)
- Cacna1c (calcium channel, voltage-dependent, L type, alpha 1C subunit)
- Cd63 (CD63 antigen)
- Cdk4 (cyclin dependent kinase 4)
- Cep290 (centrosomal protein 290)
- Cldn17 (claudin 17)
- Cln3 (CLN3 lysosomal/endosomal transmembrane protein, battenin)
- Fgf10 (fibroblast growth factor 10)
- Glis2 (GLIS family zinc finger 2)
- Grn (granulin)
- Hprt1 (hypoxanthine phosphoribosyltransferase 1)
- Ins2 (insulin II)
- Irs2 (insulin receptor substrate 2)
- Kcnj1 (potassium inwardly-rectifying channel, subfamily J, member 1)
- Lclat1 (lysocardiolipin acyltransferase 1)
- Lepr (leptin receptor)
- Manf (mesencephalic astrocyte-derived neurotrophic factor)
- Nedd4l (neural precursor cell expressed, developmentally down-regulated gene 4-like)
- Npr3 (natriuretic peptide receptor 3)
- Pdss2 (prenyl (solanesyl) diphosphate synthase, subunit 2)
- Psap (prosaposin)
- Ren1 (renin 1 structural)
- Scarb2 (scavenger receptor class B, member 2)
- Sctr (secretin receptor)
- Sirt1 (sirtuin 1)
- Slc12a1 (solute carrier family 12, member 1)
- Slc2a9 (solute carrier family 2 (facilitated glucose transporter), member 9)
- Trpv5 (transient receptor potential cation channel, subfamily V, member 5)
- Uox (urate oxidase)
